GO term: rRNA methylation
Species: Xenopus tropicalis
Database: Gene Ontology annotations
Description: The posttranscriptional addition of methyl groups to specific residues in an rRNA molecule.
Identifier: GO:0031167
Parent terms: is a rRNA modification; is a RNA methylation
Child terms with annotated genes: rRNA base methylation (8)
Aspect: biological process
Evidence codes: IBA biological aspect of ancestor; IEA electronic annotation; ISS sequence or structural similarity

Genes annotated directly (5):
- dimt1 (DIM1 rRNA methyltransferase and ribosome maturation factor): acts upstream of or within, IEA | involved in, IBA
- ftsj3 (FtsJ RNA methyltransferase homolog 3): acts upstream of or within, IEA | involved in, IBA
- tfb1m (transcription factor B1, mitochondrial): acts upstream of or within, ISS | involved in, IBA
- tfb2m (transcription factor B2, mitochondrial): acts upstream of or within, IEA | involved in, IBA
- zcchc4 (zinc finger CCHC-type containing 4): acts upstream of or within, IEA; ISS | involved in, IBA

Genes annotated directly: involved in, IBA (4):
fbl, mettl5, mrm2, nsun3

Further genes annotated to more specific terms (8):
mettl16, fdxacb1, emg1, bud23, nsun5, nsun6, nop2, mettl15
